Organism: Homo sapiens
Source: DisGeNET, all sources
Class: Disease or Syndrome

Score 0.3 or more (73):
AFP GPT ABCB4 SERPINA1 TNF GGT1 NR1H4 ATP7B HMOX1 MMP9 NPC1 CCL2 NFKB1 NOS2 CSF3 MTHFR SCO1 CCR2 ALPL COL3A1 NQO1 HSPA1A SORT1 SRSF5 TIMP3
CYP7B1 HPGDS CRISPLD2 ACTA2 AHR ALAD ALOX5AP BCL2L1 CCK CD3D CD86 CD79B CCR1 LTB4R CYP1A2 CYP2E1 ENO3 GABRR2 GRK5 HK3 IL1RAP IL9R IL11 INS ITGB6
JUP SERPINE1 RAC1 RNASE6 SC5D ST8SIA1 SOD1 SULT1E1 TGM1 TM4SF4 TXN TYROBP IL1R2 SOCS1 NRP1 SOCS3 DDAH1 AMACR LAT MRPS23 TREM1 ASAH2 GNG8

Score 0.1 to 0.3 (29):
FAS, TRMU, FASLG, ARG1, DPYD, HLA-DOA, MDM2, DNAJA2, ALB, FBL, HFE, HLA-DRB1, IFNA1, IFNA13, IL6, IL10, IL18, KRT18, NFE2L2, SPP1, TGFB1, ABCB11, SLC17A5, GOLM1, TM6SF2,
HAMP, PNPLA3, IFNL3, MIR122

Score below 0.1, mostly text-mined (917):
HGF, IFNG, IL17A, TLR4, TP53, UGT1A1, APOE, FECH, GABPA, ATP8B1, ADIPOQ, IL33, GGTLC5P, GGTLC3, GGT2P, GGTLC4P, ALDH2, F2, IL1B, CXCL10, KRT8, LEP, PPIG, GGTLC1, LOC102724197,
ADH1C, CD14, CFTR, CYP2B6, FAH, GCG, LGALS3BP, PPARA, REN, CCL4, STAT4, IL22, RBM45, ADH1B, ABCD1, BCL2, CDKN2A, CHI3L1, CCR5, ABCC2, CCN2, CTNNB1, CYP2C19, IGF1, IL2,
MBL2, PTEN, CXCL12, TERT, TIMP1, TLR3, VIPR1, XPR1, FGF21, GOLPH3, HAVCR2, NLRP3, GPBAR1, ACTB, AKT1, CD1D, CD40, CP, EXT1, GFER, GSTP1, IFNA2, IGF2, IGFBP1, IL1A,
IL1RN, IL4, CXCL8, LIPA, MTTP, PRKCSH, PTGS2, TLR2, TNFRSF1B, VDR, APLN, MMRN1, SIRT1, IL37, GNMT, AKR1B10, IL21, SERPINA3, ALPP, ANGPT1, ATHS, CEACAM5, CR1, MAPK14, CST3,
CYP2D6, CYP3A4, CYP7A1, ACE, DDC, DGUOK, ESR1, GDF2, HADHA, HLA-DQA1, LGALS3, LTA, SMAD3, NOS3, TNFRSF11B, PDCD1, PF4, PIK3CA, PIK3CB, PIK3CD, PIK3CG, PON1, MAPK1, CX3CL1, SLPI,
SST, STAT3, THPO, VEGFA, VTN, VWF, NR1I2, FGF19, AKR1A1, CCL27, ADAMTS13, ATRNL1, PDLIM3, TMBIM4, NAT10, ACE2, MBOAT7, ASRGL1, MIR223, MIR34A, H3P10, ADH1A, AGRP, AGT, ALDH1A1,
ALDH1B1, ANXA1, ANXA2, APEX1, APOA1, APOC3, STS, SERPINC1, ATP6AP1, BCHE, OPN1SW, BPI, CASP1, CASP3, CD19, CDKN1A, CEBPA, CEACAM3, CEACAM7, CLU, CCR6, CRK, CRP, CTLA4, CYP1A1,
CYP2A6, CYP2C9, DECR1, DLAT, DNASE1, DPP4, EGF, ENG, ERN1, F3, F10, FABP4, FAT1, FLT1, GAPDH, GHR, GPC3, GLI2, GLO1, GNAS, CXCL2, GSTM1, HIF1A, HLA-DPB1, HLA-DRB3,
HNF4A, HP, KDR, KRAS, LBP, LCN2, LMNA, MGMT, CXCL9, MMP2, MPI, MT-CO2, PAEP, PGF, PKHD1, PPARG, PRKAB1, PSG2, PTPN1, PTPN2, RBP4, RDX, CCL5, CCL20, CCL21,
CXCL11, SDC1, SHBG, SLC5A2, SMPD1, SOD2, SRY, ST2, TAC1, TAP1, TAP2, HNF1B, TERC, THBS1, TM7SF2, TNFAIP6, TXNRD1, UBE2B, UCP2, YY1, CXCR4, TFEB, AIMP2, TNFSF11, HSD17B6,
RIPK1, TNFSF10, ARTN, DCLK1, MSC, CD163, GRAP2, ABCG2, GDF15, DEPDC5, ABCB6, ATP6AP2, SLC25A13, FST, AHSA1, SLCO1B1, POSTN, RIPK3, RNF19A, POLDIP2, CD274, TNFRSF12A, LARS1, IL23A, UGT1A7,
RETN, CXCL16, ERVK-6, COL18A1, LCS1, WNT3A, MICOS13, IL23R, REXO1L1P, PCSK9, BTBD8, MIR146A, MIR192, MIR200A, MIR221, MICA, PSC, IFNL4, MTCO2P12, LOC110806263, NAT2, ACACA, ACADM, ACADVL, ACHE,
ACTG1, ACTG2, ACVRL1, ADAM8, ADAM10, ADAR, ADCYAP1, PLIN2, ADH5, AFM, AGER, JAG1, AGTR1, ALAS2, AKR1B1, AMBP, ANGPT2, ANPEP, AIRE, XIAP, BIRC5, APLP2, APOB, AQP6, ABCC6,
AREG, ASS1, ATD, RERE, ATP12A, ATP4A, AVP, BAGE, BCS1L, CEACAM1, BMP2, BMP4, BMP8B, BRCA2, BUB1, SERPING1, VPS51, CALR, CASP2, RUNX3, CD34, CD36, CD40LG, CD68, CD151,
CDA, CDC25A, CDK4, CDKN2B, CDO1, CDSN, CES1, CFL1, CHUK, CLTC, CNR1, CNR2, COL1A2, COMT, COX8A, CLDN3, CPOX, CREB1, CREBBP, CRYGD, CSF2, CSF3R, SLC25A10, CTSL, CTSS,
CTSZ, CUX1, CYP1B1, CYP17A1, CYP51A1, DCX, AKR1C1, DDX3X, DMBT1, DMRT1, DOK1, SLC26A3, ATN1, DSC3, DSPP, DUSP5, EDN1, EGFR, EGR1, EHHADH, ELN, EPAS1, EPHB2, EPHX1, ERBB4,
ESR2, ETV3, EZH2, F5, F8, F9, FABP3, FANCA, FGF2, FGF7, FGFR3, FOXC1, FOXM1, FOXO3, FLNA, FMR1, FN1, MTOR, NR5A2, FUSE, FUT1, FUT2, G6PC1, GALT, GBE1,
GC, GCK, GCKR, MSTN, GEM, GH1, GIP, GJB2, GCLM, GLP1R, CXCR3, GRB2, GRN, CXCL1, GSPT1, GSTA1, GTF2H1, GUSB, HADH, HARS1, HAS1, HAS3, SERPIND1, HCLS1, HDAC1,
CFH, HGFAC, HLA-A, HLA-DRB4, HMBS, HMGB1, HMGB3, HMGCS2, FOXA2, FOXA3, ONECUT1, HOXD13, HRC, HSD11B1, HSPA1B, HSPA4, HSPB1, HSPG2, HTR2A, ICAM1, IFNAR2, IGF2R, IGFBP2, IGFBP3, IGFBP6,
CCN1, IKBKB, IL2RB, IL6ST, IL7R, IL10RB, IL13, IL15, IMPA1, IDO1, INSR, ITGA6, IRF6, IRF7, ISG20, ITPA, ITPR3, JAK2, JUN, KCNJ5, KIR3DL1, KNG1, KIF22, LCAT, LDLR,
LEPR, LGALS9, LIG4, LTB, CYP4F3, LTBP3, BCAM, SH2D1A, LYZ, EPCAM, SMAD7, MAGEA3, MAT2A, MDM4, MAP3K5, MET, MFGE8, MIA2, ATXN3, MLH1, NR3C2, MMP1, MMP3, MMP7, MMP10,
MMP13, MOS, MPL, ABCC1, MSH3, MT1B, MTAP, MUC2, MUC4, MVK, MYC, MYD88, MYO5B, NAGA, NCAM1, NGF, NGFR, NHS, GNE, NOS1, CCN3, SLC11A2, YBX1, NTS, NUP88,
OAS1, OAS2, OGG1, OLR1, OPRM1, OSM, OTC, PAH, PAK2, PAK3, PDGFRA, PDGFRB, ENPP2, SERPINF1, PEX1, ABCB1, PHB1, PHKG2, PIM1, PKD1, PKM, PLA2G5, PMM2, SEPTIN4, POLG,
PPARD, PRF1, PRKAA1, PRKAA2, PRKACA, PRKCZ, MAPK3, MAPK8, MASP1, RELN, PTPN6, PTPN11, PTPRO, PVR, RAD51, RARRES2, RENBP, REST, RIT2, RNASE1, ABCE1, RORA, ROS1, S100A4, S100A9,
S100B, SERPINB3, SERPINB4, SCN2A, CCL17, CCL19, CCL22, SELE, SELP, SELENOP, SRSF4, SI, ST6GAL1, ST3GAL4, SKIC2, SLC2A1, SLC3A2, SLC4A1, SLC4A2, SLC10A1, SOX9, SPINK1, SPINT1, SPRR2A, SPTBN1,
SRD5A2, AKR1D1, SREBF2, STAT5A, STAT5B, SULT2A1, SYK, ADAM17, TALDO1, TBX1, TCF3, TCF7L2, ZEB1, TEAD1, TMBIM6, TEP1, TGFB2, TGFBR1, THAS, TIMP2, TKT, TLE1, TLL1, TLR5, TMSB4X,
TNFAIP3, TNFRSF1A, TPMT, TPO, TRPC5, TYRP1, SLC35A2, UGT1A, UGT2B7, UMOD, UROD, VCAM1, VIP, WARS1, WNT2B, WT1, XBP1, XRCC1, XRCC4, CNBP, ST8SIA4, TFPI2, ARHGEF5, KMT2D, SLC7A5,
TAM, KDM5D, NR0B2, SOAT2, IKBKG, LGR5, KHSRP, AOC3, BECN1, ABCC3, TNFSF13, TNFRSF10B, GGH, ARHGEF7, SQSTM1, TIMELESS, WASF1, MGAM, SELENBP1, TM4SF5, AIP, RGN, HGS, IL32, S1PR2,
NHERF1, FHL5, TBPL1, CIRSR, CXCL14, CCL4L2, H6PD, APOBEC3B, PRDX6, ISG15, PPP6R2, RAPGEF5, MFN2, SLC23A2, SLC23A1, NR1I3, NR1H3, IL18BP, LRPPRC, NAMPT, WASF2, SLC25A15, ABCC4, PAK4, TFG,
TRIM22, WARS2, PEMT, CPQ, MERTK, MIR9-1HG, MRPL28, IVNS1ABP, IGF2BP1, KHDRBS1, CXCR6, TNFSF13B, FGL2, SUB1, CIT, PSIP1, RASSF1, SEC63, MAN1B1, ACOT7, NID2, KLRK1, PEG10, STAB1, GANAB,
RPGRIP1L, POFUT1, SMUG1, NUP62, BRD1, CHMP2B, KRT23, VPS33B, HAVCR1, NPHP3, SIGLEC7, GLS2, IL17B, ANGPTL3, SLCO1B3, NXT1, SLC40A1, ERVW-1, CD209, IL20, IL21R, NTM, ASCC1, SEPSECS, SBDS,
DCTN4, ZDHHC2, CLEC1B, TLR7, CYP39A1, ISYNA1, SIRT6, NBAS, DNAJB11, CMPK1, TLR9, ANLN, CCHCR1, UGT1A10, UGT1A8, UGT1A6, UGT1A5, UGT1A9, UGT1A4, UGT1A3, MARCHF5, DPP8, CHDH, IMPACT, RNPC3,
WDR11, CFC1, SPHK2, UGGT1, AICDA, BIRC6, CC2D2A, KLHL1, IGDCC4, ZNF410, RBPJP4, CIDEC, NOD2, XYLT2, CARD9, HIF3A, DCLRE1C, CPEB1, CDCP1, MPPE1, AHNAK, ADIPOR2, NEIL1, MANEA, LIN28A,
EHMT1, HSD3B7, CPEB4, PDCD1LG2, HM13, TRAPPC9, NBPF3, VMA22, IL38, GPT2, PPP1R15B, KRT90P, TRIM5, GFM1, TSLP, DPP9, TMEM67, DNER, MUC16, SFXN1, IL17F, CYGB, C1QTNF1, CTHRC1, CLNK,
BHLHE23, CMPK2, REG3G, SLCO6A1, KLF14, VMA12, IFNLR1, DDX53, BMPER, NLRP6, IMMP1L, MLKL, SPDYA, COPD, IFNL1, MIR7-3HG, STPG4, ATP11C, CELIAC2, HSD17B13, ACTBL2, ARSH, GSTK1, LRRC37A3, ZNF699,
SERPINA13P, CCL4L1, MIRLET7C, MIRLET7G, MIR101-2, MIR125A, MIR126, MIR136, MIR148A, MIR149, MIR155, MIR17, MIR18A, MIR191, MIR20A, MIR21, MIR212, MIR219A1, MIR22, MIR224, MIR25, MIR27A, MIR29A, MIR93, POTEKP,
MIR338, MIR451A, DELYQ11, POTEM, MSMP, KRT8P3, ZGLP1, SYCE1L, MIR1224, LINC01672, KLRC4-KLRK1, MIR4717, ERVK-20, TP53COR1, ERVK-32, H3P9, H3P40

Disease: Liver diseases
UMLS: C0023895
